Organism: Homo sapiens
Source: ChEA3 tissue library, other lower GI
Content: genes co-expressed with the factor in samples of this tissue

Co-expressed genes (300):
DLX5, NPDC1, WFDC2, OFD1, DLX6, CAPS, SMIM22, SVIP, ARHGAP8, SPOUT1, CITED4, HOXB7, SPA17, PLPP2, RNASET2, CFAP276, DMKN, HEY2, CRACR2B, TUBB4B, LRRC46, HOATZ, CETN2, SPDEF, KCNG1,
TMEM190, TEKT2, FAM174B, DNAJB13, RIIAD1, CFAP53, KRT8P28, CCNO, ASRGL1, CAPSL, TPPP3, NHERF2, DNAI2, CIMAP3, LCN12, SOX17, ECI1, RHPN1, PIERCE1, CFAP65, KIF27, SULT2B1, TMSB10, DNALI1, RP3-454G6.2,
IFT27, CCDC170, DNAI1, SRRM1, ZMYND10, CIMIP1, FHAD1, CFAP144, COA8, HOXB4, SAXO4, HMGN3, RIBC2, SNTN, NAPSB, ODAD4, MFSD2A, SH3GLB2, SPAG8, CRIP2, ARRDC1, HMGB3, RNF8, FOXA2, CCDC78,
AFMID, CFAP126, C21orf58, ERLN, MAGI1, KRTCAP3, CFAP45, FOXJ1, SERINC2, DRC3, HID1, TSTD1, PSENEN, ELAPOR1, COX17, DENND6B, NUDT17, CFAP251, MT-ND3, CFAP100, TEKT1, PAX2, EMX2, ANKRD66, SLC25A35,
RSPH1, LARGE2, MUC1, FAM81B, NEIL1, RHEX, GNAS, ID1, MORN5, DNAAF1, IFT54, ENTREP1, OCIAD2, DYNC2I1, SPMIP6, DYDC2, PHYHD1, CARS2, VMAC, CCDC24, DYNLRB2, ATP8B3, CFAP107, DRC1, CUEDC1,
SYNE4, CREB3L4, ALPL, CFAP77, SPAG4, LRRC23, EBP, CFAP57, ZMYND8, ZNF528, DRC12, SPATA33, WDR38, FBXL8, RAD9A, OCEL1, PIR, MORN2, MNS1, HMGN1P38, CHAF1A, HNRNPM, CIMIP2C, SOX7, ROPN1L,
ARMC3, CYB5A, SYTL1, WDR93, MAPK15, LDLRAD1, DNAAF4, CDHR4, ZRSR2, BICDL2, SDF2L1, RP11-467J12.4, AL928654.7, PLIN5, DHRS7B, LRTOMT, BSCL2, HOXB6, ATP5IF1, NDUFV3, ARFIP2, ENDOG, CCDC17, CCDC146, WWC1,
MAPK9, SYNGR2, SPEF1, TUBA4B, RASSF7, TEKT4, MGST2, CCDC34, CIMIP2A, SLC26A4, HSF4, ACP6, NEK5, IFI27, TMA7, CREB3L1, TIPE1, THEM4, SPACA9, LPAR3, MTRNR2L4, NDUFC2, HOXB8, ZNF321P, SMARCA4,
WDR77, RNF183, EFCAB12, PRR15, DACT2, HDHD3, TMEM101, CFAP157, NOXA1, CIMAP1B, MTCO2P22, SPATS2, SNX22, GMPR, TM7SF2, PFDN6, PCBD1, STXBP2, DNMT1, UCP2, PORCN, CABYR, LRRC71, CRIP1, PRR34,
HMGN5, FAM120B, NME7, KIF9, EPS8L1, GIGYF2, CCDC191, DCXR, ID3, SYF2, CFAP119, MRPL41, XAB2, FOLR1, SLC46A2, GCNA, CFAP46, TSNAXIP1, GMNN, CDK11B, LRRIQ1, CLBA1, ATP5ME, C20orf96, CIMIP2B,
NCALD, ARHGEF15, ANAPC16, ZDHHC12, CFAP210, RIBC1, DKC1, NDUFA7, LARP1B, DRC7, DNAJC15, CCDC81, PIAS3, DUOXA1, ASPSCR1, PCP2, DRC11, TPD52L1, KLHDC9, RSPH9, GOLGA2, PSMG3, ANKRD37, DGLUCY, MIF,
CIBAR2, CCDC33, CIMIP6, NDUFA3, MRI1, C22orf15, ORMDL2, ERLEC1, HMGB1P39, SRP14, PPP1R13L, TMEM192, PPP5D1P, CFAP96, UBXN11, CCDC174, KCTD1, DNAH10, HOXB5, CFAP221, SLC25A1, CYB561, PET100, MMACHC, OVGP1

Transcription factor: MSX1 (msh homeobox 1)
